tracheal disease
Rattus norvegicus, Rat Genome Database disease ontology annotations

Diseases involving the TRACHEA.

Identifier: DOID:3225
Synonyms: tracheal diseases; tracheal disorder
Parent terms: is a respiratory system disease; is a upper respiratory tract disease
Child terms with annotated genes: tracheal stenosis (4); Tracheobronchomalacia (25); Tracheoesophageal Fistula (47)
Evidence codes: ISO sequence orthology

Genes annotated directly (1):
- Cftr (CF transmembrane conductance regulator): ISO PMID:18450781

Further genes annotated to more specific terms (72):
Add1, Alx4, Amer1, Arid1b, Baz1a, Bmp4, Ccnd2, Cdh23, Chd4, Chd7, Cplane2, Ctnna3, Ddx3x, Drd1, Dync2h1, Eln, Ep300, Erf, Fancb, Fgfr2, Fn1, Foxf1, Gli2, Gli3, Gnas,
Hnf1b, Hoxd13, Ift172, Itsn1, Kif1a, Kif7, Klhl17, Kmt2d, Lins1, Loxhd1, Lrp2, Mycn, Myh14, Nog, Npr2, Nsd1, Obsl1, Ogt, Ophn1, Pax3, Pcsk5, Pigo, Polr2b, Pten, Qsox1,
Rab3gap2, Rab5c, Rfx6, Sall1, Sclt1, Shank1, Shh, Slc2a10, Slc35a2, Smad6, Syvn1, Taf1, Tbc1d32, Tcf4, Tgfb1, Tlr9, Tpm3, Trap1, Tubb4a, Wwox, Zfx, Zic3
